# ZIC2 (Zic family zinc finger 2)

Organism: Homo sapiens
Source: TransmiR v3, ChIP-seq

Level 1: binding at a predicted promoter (216):
hsa-let-7e, hsa-mir-1-1, hsa-mir-101-1, hsa-mir-10396a, hsa-mir-10397, hsa-mir-10a, hsa-mir-1182, hsa-mir-1184-1, hsa-mir-12114, hsa-mir-12133, hsa-mir-12136, hsa-mir-1225, hsa-mir-1227, hsa-mir-1231, hsa-mir-1244-1, hsa-mir-1247, hsa-mir-1249, hsa-mir-1250, hsa-mir-125a, hsa-mir-1294, hsa-mir-1296, hsa-mir-1302-10, hsa-mir-1302-3, hsa-mir-1302-8, hsa-mir-1303,
hsa-mir-130a, hsa-mir-133a-2, hsa-mir-139, hsa-mir-1470, hsa-mir-15a, hsa-mir-16-1, hsa-mir-1910, hsa-mir-1913, hsa-mir-1914, hsa-mir-1915, hsa-mir-23b, hsa-mir-24-1, hsa-mir-26b, hsa-mir-27b, hsa-mir-30c-1, hsa-mir-30e, hsa-mir-3128, hsa-mir-3137, hsa-mir-3150a, hsa-mir-3163, hsa-mir-3180-1, hsa-mir-3180-3, hsa-mir-3180-5, hsa-mir-3196, hsa-mir-3200,
hsa-mir-3202-1, hsa-mir-320b-1, hsa-mir-326, hsa-mir-328, hsa-mir-338, hsa-mir-339, hsa-mir-345, hsa-mir-346, hsa-mir-34a, hsa-mir-3613, hsa-mir-3619, hsa-mir-3622a, hsa-mir-3622b, hsa-mir-3648-2, hsa-mir-3667, hsa-mir-3671, hsa-mir-3675, hsa-mir-3678, hsa-mir-378a, hsa-mir-3917, hsa-mir-3919, hsa-mir-3934, hsa-mir-3936, hsa-mir-3940, hsa-mir-3941,
hsa-mir-3944, hsa-mir-3972, hsa-mir-4252, hsa-mir-4260, hsa-mir-4263, hsa-mir-4270, hsa-mir-4285, hsa-mir-4287, hsa-mir-4293, hsa-mir-4301, hsa-mir-4308, hsa-mir-4309, hsa-mir-4310, hsa-mir-4312, hsa-mir-4317, hsa-mir-4320, hsa-mir-4420, hsa-mir-4422, hsa-mir-4425, hsa-mir-4429, hsa-mir-4435-1, hsa-mir-4452, hsa-mir-4464, hsa-mir-4488, hsa-mir-4506,
hsa-mir-4515, hsa-mir-4516, hsa-mir-4517, hsa-mir-4520-2, hsa-mir-4530, hsa-mir-4531, hsa-mir-4632, hsa-mir-4638, hsa-mir-4639, hsa-mir-4647, hsa-mir-4664, hsa-mir-4665, hsa-mir-4669, hsa-mir-4672, hsa-mir-4683, hsa-mir-4691, hsa-mir-4724, hsa-mir-4731, hsa-mir-4743, hsa-mir-4744, hsa-mir-4748, hsa-mir-4757, hsa-mir-4758, hsa-mir-4761, hsa-mir-4764,
hsa-mir-4785, hsa-mir-4793, hsa-mir-4796, hsa-mir-4802, hsa-mir-484, hsa-mir-4999, hsa-mir-5002, hsa-mir-5004, hsa-mir-5191, hsa-mir-548c, hsa-mir-548f-1, hsa-mir-548v, hsa-mir-551a, hsa-mir-5584, hsa-mir-559, hsa-mir-564, hsa-mir-568, hsa-mir-5690, hsa-mir-5693, hsa-mir-5700, hsa-mir-5787, hsa-mir-579, hsa-mir-605, hsa-mir-607, hsa-mir-6080,
hsa-mir-6081, hsa-mir-6083, hsa-mir-612, hsa-mir-6124, hsa-mir-6126, hsa-mir-613, hsa-mir-6132, hsa-mir-615, hsa-mir-629, hsa-mir-634, hsa-mir-636, hsa-mir-638, hsa-mir-647, hsa-mir-648, hsa-mir-6504, hsa-mir-6506, hsa-mir-6508, hsa-mir-6511a-1, hsa-mir-6511b-1, hsa-mir-6516, hsa-mir-657, hsa-mir-661, hsa-mir-6719, hsa-mir-6728, hsa-mir-6732,
hsa-mir-6737, hsa-mir-6754, hsa-mir-6759, hsa-mir-6765, hsa-mir-6769a, hsa-mir-6770-1, hsa-mir-6770-3, hsa-mir-6775, hsa-mir-6780b, hsa-mir-6787, hsa-mir-6789, hsa-mir-6793, hsa-mir-6794, hsa-mir-6808, hsa-mir-6823, hsa-mir-6829, hsa-mir-6857, hsa-mir-6859-2, hsa-mir-6871, hsa-mir-6872, hsa-mir-6889, hsa-mir-6892, hsa-mir-711, hsa-mir-7113, hsa-mir-7114,
hsa-mir-7152, hsa-mir-7160, hsa-mir-7705, hsa-mir-7844, hsa-mir-7846, hsa-mir-7854, hsa-mir-7855, hsa-mir-8057, hsa-mir-8075, hsa-mir-8079, hsa-mir-8089, hsa-mir-9-3, hsa-mir-935, hsa-mir-9718, hsa-mir-9986, hsa-mir-99b

Level 2: binding at a promoter supported by high-throughput data (117):
hsa-mir-6864, hsa-mir-1236, hsa-mir-630, hsa-mir-3119-2, hsa-mir-6841, hsa-mir-4512, hsa-mir-3653, hsa-mir-548aw, hsa-mir-3135a, hsa-mir-6734, hsa-mir-5687, hsa-mir-96, hsa-mir-340, hsa-mir-5000, hsa-mir-1539, hsa-mir-6866, hsa-mir-4722, hsa-mir-3659, hsa-mir-3652, hsa-mir-593, hsa-mir-449a, hsa-mir-6514, hsa-mir-4782, hsa-mir-922, hsa-mir-641,
hsa-mir-582, hsa-mir-6810, hsa-mir-6876, hsa-mir-3140, hsa-mir-548s, hsa-mir-3677, hsa-mir-4721, hsa-mir-183, hsa-mir-6809, hsa-mir-3177, hsa-mir-567, hsa-mir-486-1, hsa-mir-5006, hsa-mir-4677, hsa-mir-6741, hsa-mir-4794, hsa-mir-4428, hsa-mir-940, hsa-mir-7109, hsa-mir-196a-1, hsa-mir-182, hsa-mir-4799, hsa-mir-449c, hsa-mir-1281, hsa-mir-609,
hsa-mir-151a, hsa-mir-6865, hsa-mir-320b-2, hsa-mir-943, hsa-mir-3183, hsa-mir-449b, hsa-mir-196a-2, hsa-mir-1322, hsa-mir-6746, hsa-mir-6757, hsa-mir-3654, hsa-mir-6875, hsa-let-7a-3, hsa-mir-4453, hsa-mir-6886, hsa-mir-8077, hsa-mir-6859-3, hsa-mir-4458, hsa-mir-198, hsa-mir-4641, hsa-mir-130b, hsa-mir-577, hsa-mir-4634, hsa-mir-4786, hsa-mir-6784,
hsa-mir-1278, hsa-mir-6756, hsa-mir-3192, hsa-mir-6729, hsa-mir-5001, hsa-mir-301b, hsa-mir-4720, hsa-mir-4657, hsa-mir-551b, hsa-mir-1292, hsa-mir-625, hsa-mir-4763, hsa-mir-583, hsa-mir-6779, hsa-mir-378d-2, hsa-mir-3146, hsa-mir-588, hsa-mir-1908, hsa-mir-4485, hsa-mir-614, hsa-mir-550a-1, hsa-mir-4671, hsa-mir-4747, hsa-mir-4644, hsa-mir-7106,
hsa-mir-6510, hsa-let-7b, hsa-mir-1181, hsa-mir-6786, hsa-mir-4504, hsa-mir-4727, hsa-mir-6070, hsa-mir-4451, hsa-mir-6776, hsa-mir-3684, hsa-mir-4304, hsa-mir-103a-2, hsa-mir-6868, hsa-mir-2278, hsa-mir-1276, hsa-mir-4797, hsa-mir-548h-3
